Mixed lineage kinase 3 (MAP3K11)
Therapeutic Target Database, literature-reported target

Gene: MAP3K11
Synonyms: Src-homology 3 domain-containing proline-rich kinase; SPRK; SH3 domain-containing proline-rich kinase; Protein-tyrosine kinase PTK1; PTK1; Mixed-lineage protein kinase 3; Mitogen-activated protein kinase kinase kinase 11; MLK3
Class: Kinase
EC number: EC 2.7.11.25
Function: Required for serum-stimulated cell proliferation and for mitogen and cytokine activation of MAPK14 (p38), MAPK3 (ERK) and MAPK8 (JNK1) through phosphorylation and activation of MAP2K4/MKK4 and MAP2K7/MKK7. Plays a role in mitogen-stimulated phosphorylation and activation of BRAF, but does not phosphorylate BRAF directly. Influences microtubule organization during the cell cycle. Activates the JUN N-terminal pathway.

Drugs by highest clinical status
Investigative: CEP1349 (inhibitor); PMID24044867C8 (inhibitor); CEP-6331 (inhibitor); CEP-5104 (inhibitor); URMC-099 (inhibitor)
